Organism: Candida albicans SC5314
Source: Gene Ontology annotations
Aspect: biological process
Evidence codes: IGI genetic interaction; IMP mutant phenotype

Genes annotated directly (252):
- SSK1 (mitogen-activated protein kinase kinase kinase): acts upstream of or within, IMP PMID:10639412
- PSD1: acts upstream of or within, IMP PMID:20132453
- CAALFM_CR07570WA: acts upstream of or within, IMP PMID:12773383
- CCT8 (chaperonin-containing T-complex subunit): acts upstream of or within, IMP PMID:9846730
- SHE3: acts upstream of or within, IMP PMID:19779551
- GPI7: acts upstream of or within, IMP PMID:11994163
- POB3: acts upstream of or within, IMP PMID:12773383
- DDR48: acts upstream of or within, IMP PMID:18509269
- ECM4: acts upstream of or within, IMP PMID:12773383
- ZCF39: acts upstream of or within, IMP PMID:22073120
- ZCF2: acts upstream of or within, IMP PMID:22073120
- RPL16A: acts upstream of or within, IMP PMID:12773383
- AHR1 (Zn(II)2Cys6 transcription factor AHR1): acts upstream of or within, IMP PMID:22073120
- DFG5: acts upstream of or within, IMP PMID:12912894
- FGR3 (Fgr3p): acts upstream of or within, IMP PMID:12773383
- ECM33: acts upstream of or within, IMP PMID:15470113
- IPT1: acts upstream of or within, IMP PMID:16246085
- FGR15: acts upstream of or within, IMP PMID:12773383
- MAL2: acts upstream of or within, IMP PMID:12773383
- KEX2: acts upstream of or within, IMP PMID:9360967
- PEP7 (Pep7p): acts upstream of or within, IMP PMID:17005990
- SPT5: acts upstream of or within, IMP PMID:12773383
- SET3: acts upstream of or within, IMP PMID:12773383
- ERG1 (squalene monooxygenase): acts upstream of or within, IMP PMID:16246085
- YTM1 (Ytm1p): acts upstream of or within, IMP PMID:12773383
- RAS2: acts upstream of or within, IMP PMID:12773383
- RVS167: acts upstream of or within, IMP PMID:19596778
- YAK1: acts upstream of or within, IMP PMID:18321992
- EFG1: acts upstream of or within, IMP PMID:15218092; IMP PMID:9298905; IGI with CGD:CAL0001810 PMID:9298905
- NAG1: acts upstream of or within, IMP PMID:11298769
- HOG1: acts upstream of or within, IMP PMID:10322006
- CEK1: acts upstream of or within, IMP PMID:9596738
- CAALFM_C505510CA: acts upstream of or within, IMP PMID:12773383
- ZCF13: acts upstream of or within, IMP PMID:22073120
- CBK1: acts upstream of or within, IMP PMID:12773383; IMP PMID:18843050
- FGR38: acts upstream of or within, IMP PMID:12773383
- SNF2: acts upstream of or within, IMP PMID:16647065
- RPO21: acts upstream of or within, IMP PMID:12773383
- FGR6-10: acts upstream of or within, IMP PMID:12773383
- PTC8: acts upstream of or within, IMP PMID:19049858
- FGR29: acts upstream of or within, IMP PMID:12773383
- CAALFM_CR08430WA: acts upstream of or within, IMP PMID:12773383
- FGR17: acts upstream of or within, IMP PMID:12773383
- CSI2: acts upstream of or within, IMP PMID:12773383
- RPL6: acts upstream of or within, IMP PMID:12773383
- TEC1: acts upstream of or within, IMP PMID:11069668
- ZCF29: acts upstream of or within, IMP PMID:22073120
- FGR10: acts upstream of or within, IMP PMID:12773383
- NOC2: acts upstream of or within, IMP PMID:12773383
- HAL9: acts upstream of or within, IMP PMID:22073120
- ZFU2: acts upstream of or within, IMP PMID:22073120
- MHP1: acts upstream of or within, IMP PMID:12773383
- WAL1: acts upstream of or within, IMP PMID:15075276
- RAS1: acts upstream of or within, IMP PMID:11722734
- MYO5: acts upstream of or within, IMP PMID:12455956; IMP PMID:15470256
- VAC8: acts upstream of or within, IMP PMID:19040629
- VPS52: acts upstream of or within, IMP PMID:20141603
- FGR32: acts upstream of or within, IMP PMID:12773383
- SLN1: acts upstream of or within, IMP PMID:10572127
- MNN9: acts upstream of or within, IMP PMID:10601199
- LPD1: acts upstream of or within, IMP PMID:20601046
- RDI1: acts upstream of or within, IMP PMID:12773383
- RTA4: acts upstream of or within, IMP PMID:12773383
- SSU1 (Ssu1p): acts upstream of or within, IMP PMID:12773383
- ERG3: acts upstream of or within, IMP PMID:16436713; IMP PMID:16127034
- FGR18 (Fgr18p): acts upstream of or within, IMP PMID:12773383
- CDC42: acts upstream of or within, IMP PMID:12366849; IMP PMID:12582118; IMP PMID:12455975; IMP PMID:16467473; 1 more
- ARC40: acts upstream of or within, IMP PMID:12773383
- FGR24: acts upstream of or within, IMP PMID:12773383
- FGR51: acts upstream of or within, IMP PMID:12773383
- VPS11: acts upstream of or within, IMP PMID:12796286; IMP PMID:16215175
- KRE5: acts upstream of or within, IMP PMID:15590817
- CLA4: acts upstream of or within, IMP PMID:9259554
- CDC39: acts upstream of or within, IMP PMID:12773383; IMP PMID:20141603
- FET34: acts upstream of or within, IMP PMID:23579686
- MLT1: acts upstream of or within, IMP PMID:12773383
- CWT1: acts upstream of or within, IMP PMID:19908200
- ECM29: acts upstream of or within, IMP PMID:12773383
- FGR50: acts upstream of or within, IMP PMID:12773383
- LYS14: acts upstream of or within, IMP PMID:22073120
- CAALFM_C103870CA: acts upstream of or within, IMP PMID:12773383
- ZCF11: acts upstream of or within, IMP PMID:12773383
- VPS16 (tethering complex subunit): acts upstream of or within, IMP PMID:19040629
- DYN1: acts upstream of or within, IMP PMID:15590831
- UME6: acts upstream of or within, IMP PMID:18216277
- CAALFM_C302290WA: acts upstream of or within, IMP PMID:12773383
- ZCF16: acts upstream of or within, IMP PMID:22073120
- PIN4: acts upstream of or within, IMP PMID:12773383
- ZCF5: acts upstream of or within, IMP PMID:22073120
- CPH2: acts upstream of or within, IMP PMID:11533231
- CSH3: acts upstream of or within, IMP PMID:14756779
- TPS1: acts upstream of or within, IMP PMID:9683476
- SNT1: acts upstream of or within, IMP PMID:12773383
- SIN3: acts upstream of or within, IMP PMID:12773383
- DIP2: acts upstream of or within, IMP PMID:12773383
- YKT6: acts upstream of or within, IMP PMID:19040629
- TFG1: acts upstream of or within, IMP PMID:12773383
- FGR46: acts upstream of or within, IMP PMID:12773383
- ZCF7: acts upstream of or within, IMP PMID:22073120
- HGT12: acts upstream of or within, IMP PMID:16084700
- PPR1: acts upstream of or within, IMP PMID:22073120
- PHHB: acts upstream of or within, IMP PMID:12773383
- RCK2: acts upstream of or within, IMP PMID:20402792
- SUV3 (ATP-dependent RNA helicase): acts upstream of or within, IMP PMID:20223293
- ROB1: acts upstream of or within, IMP PMID:22073120
- GUP1: acts upstream of or within, IMP PMID:20843317
- FLO8: acts upstream of or within, IMP PMID:16267276; IMP PMID:19734367; IMP PMID:20223293
- APM1: acts upstream of or within, IMP PMID:12773383
- SEC3: acts upstream of or within, IMP PMID:17504812
- RAV2: acts upstream of or within, IMP PMID:12773383
- NDT80: acts upstream of or within, IMP PMID:20097739
- ERG24: acts upstream of or within, IMP PMID:11897574
- ENO1: acts upstream of or within, IMP PMID:16453178
- FGR28: acts upstream of or within, IMP PMID:12773383
- MNN2 (Mnn2p): acts upstream of or within, IMP PMID:16467465; IMP PMID:12773383
- STE23: acts upstream of or within, IMP PMID:12773383
- CHK1: acts upstream of or within, IMP PMID:10572127
- CDC5: acts upstream of or within, IMP PMID:12773383
- FGR34: acts upstream of or within, IMP PMID:12773383
- GIR2: acts upstream of or within, IMP PMID:12773383
- ESC4: acts upstream of or within, IMP PMID:12773383
- CDC24: acts upstream of or within, IMP PMID:12582118; IMP PMID:15755921
- CPH1: acts upstream of or within, IMP PMID:11595734; IMP PMID:9298905; IGI with CGD:CAL0000906 PMID:9298905
- FCR1 (Fcr1p): acts upstream of or within, IMP PMID:12773383
- DCK2: acts upstream of or within, IMP PMID:12773383
- VPS21: acts upstream of or within, IMP PMID:19364843
- TAC1 (Tac1p): acts upstream of or within, IMP PMID:22073120
- VID27 (Vid27p): acts upstream of or within, IMP PMID:12773383
- CYR1: acts upstream of or within, IMP PMID:16856944; IGI with CGD:CAL0000048 PMID:19943905
- DCK1: acts upstream of or within, IMP PMID:12773383
- CRZ1: acts upstream of or within, IMP PMID:16468987
- FGR23: acts upstream of or within, IMP PMID:12773383
- NIK1 (Nik1p): acts upstream of or within, IMP PMID:9618540; IMP PMID:10572127
- UBR1 (E3 ubiquitin-protein ligase): acts upstream of or within, IMP PMID:12773383
- YPT72: acts upstream of or within, IMP PMID:19364843
- FGR12: acts upstream of or within, IMP PMID:12773383
- SWI1: acts upstream of or within, IMP PMID:16647065
- CAT8: acts upstream of or within, IMP PMID:22073120
- SFL2: acts upstream of or within, IMP PMID:20023067
- CAALFM_C602980CA (pantothenate kinase): acts upstream of or within, IMP PMID:12773383
- CHO1: acts upstream of or within, IMP PMID:12773383
- FGR14: acts upstream of or within, IMP PMID:12773383
- KRE9: acts upstream of or within, IMP PMID:9707560
- CSR1: acts upstream of or within, IMP PMID:18309267; IMP PMID:12773383
- CEK2: acts upstream of or within, IMP PMID:12773383
- VAC7: acts upstream of or within, IMP PMID:19040629
- FGR6-4: acts upstream of or within, IMP PMID:12773383
- ECM25: acts upstream of or within, IMP PMID:18368314
- RVS161: acts upstream of or within, IMP PMID:19596778
- ASC1: acts upstream of or within, IMP PMID:20929924; IMP PMID:21221944
- FGR27: acts upstream of or within, IMP PMID:12773383
- SHA3: acts upstream of or within, IMP PMID:12773383
- NOT5: acts upstream of or within, IMP PMID:12787355
- FGR6-3: acts upstream of or within, IMP PMID:12773383
- FGR41: acts upstream of or within, IMP PMID:12773383
- CDS1: acts upstream of or within, IMP PMID:12773383
- CCN1 (Ccn1p): acts upstream of or within, IMP PMID:10330142
- ASH1 (DNA-binding transcription repressor): acts upstream of or within, IMP PMID:12446785
- NRG2: acts upstream of or within, IMP PMID:12773383
- BNI1: acts upstream of or within, IMP PMID:16215178; IMP PMID:15914538
- POP2 (CCR4-NOT core DEDD family RNase subunit): acts upstream of or within, IMP PMID:21299651
- FGR22: acts upstream of or within, IMP PMID:12773383
- TEA1: acts upstream of or within, IMP PMID:22073120
- TUP1: acts upstream of or within, IMP PMID:12773383
- BMH1: acts upstream of or within, IMP PMID:11754483
- RFG1 (HMG domain-containing transcriptional repressor): acts upstream of or within, IMP PMID:12773383
- ZCF8: acts upstream of or within, IMP PMID:22073120
- KIP4: acts upstream of or within, IMP PMID:12773383
- SRG1: acts upstream of or within, IMP PMID:12773383
- ESS1: acts upstream of or within, IMP PMID:11805043
- SUR7: acts upstream of or within, IMP PMID:20433738
- CAALFM_C111120CA: acts upstream of or within, IMP PMID:12773383
- CDC19: acts upstream of or within, IMP PMID:12773383
- VMA7: acts upstream of or within, IMP PMID:15870472
- HYM1: acts upstream of or within, IMP PMID:18843050
- CMP1: acts upstream of or within, IMP PMID:12753189
- SPT6: acts upstream of or within, IMP PMID:12773383; IMP PMID:20060921
- YVH1: acts upstream of or within, IMP PMID:16000712
- SNQ2: acts upstream of or within, IMP PMID:12773383
- SMC5: acts upstream of or within, IMP PMID:12773383
- SKN7: acts upstream of or within, IMP PMID:15039366
- LIP5: acts upstream of or within, IMP PMID:12773383
- CTN3: acts upstream of or within, IMP PMID:15219562
- ADR1: acts upstream of or within, IMP PMID:12773383
- FGR37: acts upstream of or within, IMP PMID:12773383
- NBN1: acts upstream of or within, IMP PMID:18685084
- KIC1: acts upstream of or within, IMP PMID:18843050
- TSC11: acts upstream of or within, IMP PMID:12773383
- CAALFM_C307670WA: acts upstream of or within, IMP PMID:12773383
- BNI4: acts upstream of or within, IMP PMID:15470104; IMP PMID:12773383
- ERG5: acts upstream of or within, IMP PMID:12773383
- AFT2: acts upstream of or within, IMP PMID:20595261
- ZCF10: acts upstream of or within, IMP PMID:22073120
- BUD20: acts upstream of or within, IMP PMID:12773383
- FGR39 (Fgr39p): acts upstream of or within, IMP PMID:12773383
- PSD2: acts upstream of or within, IMP PMID:20132453
- HDA1: acts upstream of or within, IMP PMID:20730094
- SIT4: acts upstream of or within, IMP PMID:14731272
- TPI1: acts upstream of or within, IMP PMID:12773383
- MRP2: acts upstream of or within, IMP PMID:12773383
- CAALFM_C110710CA: acts upstream of or within, IMP PMID:12773383
- IMH3: acts upstream of or within, IMP PMID:20571955
- MNS1 (mannosyl-oligosaccharide 1,2-alpha-mannosidase): acts upstream of or within, IMP PMID:19154328
- ZCF30 (Zcf30p): acts upstream of or within, IMP PMID:22073120
- ERG13: acts upstream of or within, IMP PMID:12773383
- RGD1: acts upstream of or within, IMP PMID:20637818
- NOT4: acts upstream of or within, IMP PMID:14702416
- DAC1: acts upstream of or within, IMP PMID:11298769
- CZF1: acts upstream of or within, IMP PMID:22073120; IMP PMID:12773383
- SRR1: acts upstream of or within, IMP PMID:21841121
- SNF4 (AMP-activated serine/threonine-protein kinase regulatory subunit): acts upstream of or within, IMP PMID:12773383
- STB5: acts upstream of or within, IMP PMID:22073120
- GPA2: acts upstream of or within, IMP PMID:20558315; IMP PMID:15673611
- SOG2: acts upstream of or within, IMP PMID:18843050
- CAS4: acts upstream of or within, IMP PMID:18843050
- CCR4: acts upstream of or within, IMP PMID:21299651; IMP PMID:12773383
- SSY1: acts upstream of or within, IMP PMID:14871944
- RSR1 (Ras family GTPase): acts upstream of or within, IMP PMID:12773383
- RIM8: acts upstream of or within, IMP PMID:10601209
- PTC1: acts upstream of or within, IMP PMID:18708562
- GOA1: acts upstream of or within, IMP PMID:19717740
- CAALFM_C205770WA (uncharacterized protein): acts upstream of or within, IMP PMID:22073120
- CAALFM_C503480CA: acts upstream of or within, IMP PMID:22438810
- BNA4: acts upstream of or within, IMP PMID:12773383
- HEX3: acts upstream of or within, IMP PMID:12773383
- ENP1: acts upstream of or within, IMP PMID:12773383
- FGR47: acts upstream of or within, IMP PMID:12773383
- FCY2: acts upstream of or within, IMP PMID:12773383
- PEP8 (retromer subunit): acts upstream of or within, IMP PMID:12773383
- FGR16: acts upstream of or within, IMP PMID:12773383
- BRE1: acts upstream of or within, IMP PMID:12773383
- FGR13: acts upstream of or within, IMP PMID:12773383
- SUN41: acts upstream of or within, IMP PMID:17905924
- ARP2: acts upstream of or within, IMP PMID:20141603
- SSU81: acts upstream of or within, IMP PMID:16287872
- HGC1: acts upstream of or within, IMP PMID:15071502
- CSC25: acts upstream of or within, IMP PMID:11004171; IMP PMID:12773383; IMP PMID:37526476
- IAH1: acts upstream of or within, IMP PMID:12773383
- CAALFM_C110880WA: acts upstream of or within, IMP PMID:12773383
- SRV2: acts upstream of or within, IMP PMID:11325951
- STE13: acts upstream of or within, IMP PMID:12773383
- FAB1: acts upstream of or within, IMP PMID:12117957; IMP PMID:19040629
- IRS4: acts upstream of or within, IMP PMID:16151204
- VPS41: acts upstream of or within, IMP PMID:12773383
- CTA4: acts upstream of or within, IMP PMID:22073120
- VPS34: acts upstream of or within, IMP PMID:11065354; IMP PMID:15632428
- RNR1: acts upstream of or within, IMP PMID:12773383
- FGR2: acts upstream of or within, IMP PMID:12773383
- KAR3: acts upstream of or within, IMP PMID:18586948
- TPK2: acts upstream of or within, IMP PMID:10652099; IMP PMID:11886556; IMP PMID:12553943
- BRG1: acts upstream of or within, IMP PMID:12773383
- MOB2: acts upstream of or within, IMP PMID:21593210; IMP PMID:18843050

Shown not to apply (6):
- GPA2 : acts upstream of or within, IMP PMID:15302825
- KEM1 (chromatin-binding exonuclease): acts upstream of or within, IMP PMID:15183877
- OCH1 (Och1p): acts upstream of or within, IMP PMID:16263704
- PMT6 (dolichyl-phosphate-mannose-protein mannosyltransferase): acts upstream of or within, IMP PMID:10809683
- RAC1 (Rho family GTPase): acts upstream of or within, IMP PMID:16467473
- SCH9 (serine/threonine protein kinase): acts upstream of or within, IMP PMID:20345900

GO term: filamentous growth of a population of unicellular organisms in response to biotic stimulus
The process in which a group of unicellular organisms grow in a threadlike, filamentous shape in response to a biotic (living) stimulus.
Identifier: GO:0036180
Parent terms: is a response to biotic stimulus; is a filamentous growth of a population of unicellular organisms
